Organism: Aspergillus nidulans FGSC A4
Source: Gene Ontology annotations
Aspect: molecular function
Evidence codes: IEA electronic annotation

Genes annotated directly (1):
- gcnE: enables, IEA

GO term: histone H3K18 acetyltransferase activity
Catalysis of the reaction: acetyl-CoA + histone H3 L-lysine (position 18) = CoA + histone H3 N6-acetyl-L-lysine (position 18).
Identifier: GO:0043993
Synonyms: histone acetylase activity (H3-K18 specific); histone acetyltransferase activity (H3-K18 specific); histone H3-K18 acetyltransferase activity; histone lysine N-acetyltransferase activity (H3-K18 specific)
Parent terms: is a histone H3 acetyltransferase activity
